PMC7893038-41598 2021 83450 MOESM2 ESM.xlsx-SBP Traj AA-GENE TEAD1
Homo sapiens, Enrichr library Rummagene transcription factors

Study: PMC7893038
Set type: gene sets mined from supplementary tables of open-access papers
Resource: https://rummagene.com/

Genes (40):
- MRPL35 (mitochondrial ribosomal protein L35)
- H4C14 (H4 clustered histone 14)
- UBE2I (ubiquitin conjugating enzyme E2 I)
- PAX2 (paired box 2)
- DENND2B (DENN domain containing 2B)
- NAV1 (neuron navigator 1)
- H4C1 (H4 clustered histone 1)
- H4C13 (H4 clustered histone 13)
- H4C4 (H4 clustered histone 4)
- FBLN5 (fibulin 5)
- BNC2 (basonuclin zinc finger protein 2)
- TMEM182 (transmembrane protein 182)
- AHRR (aryl hydrocarbon receptor repressor)
- H4C2 (H4 clustered histone 2)
- H4C12 (H4 clustered histone 12)
- H4C3 (H4 clustered histone 3)
- H4C16 (H4 histone 16)
- RAPGEF5 (Rap guanine nucleotide exchange factor 5)
- H4C5 (H4 clustered histone 5)
- ARHGAP24 (Rho GTPase activating protein 24)
- SLC8A1 (solute carrier family 8 member A1)
- H4C11 (H4 clustered histone 11)
- ITGA1 (integrin subunit alpha 1)
- INPP5A (inositol polyphosphate-5-phosphatase A)
- WNT3A (Wnt family member 3A)
- TMEM87B (transmembrane protein 87B)
- H4C8 (H4 clustered histone 8)
- H4C15 (H4 clustered histone 15)
- KANK1 (KN motif and ankyrin repeat domains 1)
- DPEP1 (dipeptidase 1)
- AGAP1 (ArfGAP with GTPase domain, ankyrin repeat and PH domain 1)
- MRPL20 (mitochondrial ribosomal protein L20)
- BCAR3 (BCAR3 adaptor protein, NSP family member)
- SMOC2 (SPARC related modular calcium binding 2)
- H4C6 (H4 clustered histone 6)
- NUDT3 (nudix hydrolase 3)
- H4C9 (H4 clustered histone 9)
- LRP4 (LDL receptor related protein 4)
- GTF2I (general transcription factor IIi)
- DDX19B (DEAD-box helicase 19B)
